Organism: Caenorhabditis elegans
Source: WormEnrichr library Anatomic Associations WormBase 2018
Set type: genes associated with an anatomical structure

Genes (11):
cam-1, che-7, dkf-2, dop-5, eat-4, inx-19, ncr-1, pdf-1, sax-7, srab-12, unc-9

Set: ADA(WBbt:0006811)
